# abnormal pupillary function

Organism: Homo sapiens
Source: Harmonizome dataset HPO Gene-Disease Associations
Set type: phenotype
Association: gene-phenotype associations by mapping disease genes to disease phenotypes
Measurement: association by data aggregation

Genes (9):
- ACTA2 (actin alpha 2, smooth muscle)
- DDC (dopa decarboxylase)
- MPZ (myelin protein zero)
- NME1 (NME/NM23 nucleoside diphosphate kinase 1)
- ORAI1 (ORAI calcium release-activated calcium modulator 1)
- PHYH (phytanoyl-CoA 2-hydroxylase)
- SH3TC2 (SH3 domain and tetratricopeptide repeats 2)
- SIX6 (SIX homeobox 6)
- STIM1 (stromal interaction molecule 1)

Link: http://compbio.charite.de/hpoweb/showterm?id=HP:0007686
